GO term: regulation of phagosome maturation
Species: Bos taurus
Database: Gene Ontology annotations
Description: Any process that modulates the frequency, rate or extent of phagosome maturation.
Identifier: GO:1905162
Parent terms: is a regulation of organelle organization
Regulates: regulates phagosome maturation
Aspect: biological process
Evidence codes: IEA electronic annotation

Genes annotated directly (1):
- CLN3 (CLN3 lysosomal/endosomal transmembrane protein, battenin): involved in, IEA
